microRNA set: FOXR2
Species: Homo sapiens
Database: miEAA, miRTarBase mature

microRNAs (18):
- hsa-miR-1236-3p
- hsa-miR-125b-2-3p
- hsa-miR-130a-5p
- hsa-miR-23a-3p
- hsa-miR-23b-3p
- hsa-miR-23c
- hsa-miR-412-3p
- hsa-miR-4457
- hsa-miR-4717-3p
- hsa-miR-4753-3p
- hsa-miR-513b-5p
- hsa-miR-5571-5p
- hsa-miR-6515-3p
- hsa-miR-6754-3p
- hsa-miR-6809-3p
- hsa-miR-6837-3p
- hsa-miR-6882-5p
- hsa-miR-942-3p
